# proteolysis

Organism: Homo sapiens
Source: Harmonizome dataset GO Biological Process Annotations 2025
Set type: biological process
Association: gene-biological process associations from curated gene annotations
Measurement: association by literature curation

The hydrolysis of proteins into smaller polypeptides and/or amino acids by cleavage of their peptide bonds. (Gene Ontology, GO_0006508)

Genes (322):
MMP17, LGMN, ADAMTS7, CAPN13, SPCS3, ADAMTS3, ST14, LCN1, CPO, CTSO, PSENEN, CAPNS1, CTSB, SRGN, GZMB, ADAMTS18, LONP2, LNPEP, FCN2, KLK13, ADAM28, TPSAB1, CPA4, ADAMTS2, ADAMTS10,
PEPD, ADAMTS8, WFDC2, RNF123, GZMA, ADAM18, PSMB11, DPP9, PGA3, MMP12, CPA5, SPG7, MALT1, TRABD2B, TMPRSS4, SHH, AZU1, MBTPS1, PITRM1, NLN, PAPPA, CASP1, IHH, HPN, CAPN3,
MMP9, CNDP1, UBA3, TBL1X, ADAM9, PSEN1, CAPN6, PLG, RET, PCSK7, CELA2B, APH1B, MMP19, ADAM33, ADAMTS16, F9, CAPN8, PCSK2, PARL, LVRN, ADAM2, CNDP2, NAPSA, CPZ, PRSS21,
ADAMTS6, CUL7, CPA2, PLAU, VHL, CPB2, PSMC4, HOMER2, BMP1, UBE3A, RHBDD1, ADAM17, FBXL2, PRSS2, HTRA1, PRSS54, HGFAC, ACD, CAPN15, TASP1, CAPN10, IDE, FBXO2, CELA3B, TRABD2A,
ACTMAP, RSPRY1, ATG4D, HTRA2, FBXO3, DDI2, KLK4, DPP3, RNPEPL1, CLPX, MMP24, PCSK1, CTSK, CAPN14, DHH, HTRA4, BACE2, PSMB1, ADAMDEC1, TYSND1, ADAMTS5, CTSE, MMP8, ADAMTS9, CTSD,
PCOLCE, CELA2A, FCN3, MDM2, XPNPEP1, SPPL2C, SPPL3, AFG3L2, PCSK4, ADAMTS4, ADGRV1, PSMA6, PRSS50, ADAM11, PCSK6, CTSA, CASP7, SPPL2A, CTSL, PGA4, FOLH1, CFH, ATG4A, SPCS1, TLL1,
PRSS22, CAPN5, CTSF, APEH, PCSK5, CPQ, CAPN12, CTSV, ADAMTS15, CLPP, MMP2, ADAMTS20, VASH1, FBXO6, NLRP1, PAPPA2, LRP8, MMP7, OLR1, NCSTN, ADAMTS12, TMPRSS3, APH1A, CTSS, F12,
PRSS57, CTRB2, CTSC, MBL2, ELANE, ADAM10, FURIN, THOP1, TMPRSS11E, THBD, CAPN7, CASP4, CAPN9, SPRTN, F7, PTCH1, DPP4, ERMP1, ASPRV1, AEBP1, ADAMTS13, HABP2, EEF1AKMT4-ECE2, ADAM23, SPPL2B,
MMP1, ANPEP, ERAP1, TMPRSS2, FBXL6, PGA5, ATG4B, ADAMTS14, CARD8, XPNPEP3, ADAMTS1, KCTD11, CASP3, SOS1, ECE1, CELA1, F3, RNPEP, CELA3A, ADAMTS17, PM20D2, CPE, HTRA3, FCN1, GGT5,
DPP8, PRSS56, ADAM12, HM13, TMPRSS6, BPNT1, ADAM19, CPM, KLKB1, NAALAD2, KLK14, CASP8, MMP16, BACE1, TMPRSS7, PSMB5, ADAM15, PGC, TPSB2, FBXW2, MMP15, CAPN1, ACE, ATG4C, ADAM7,
CTRB1, ENDOU, GLMN, TPSG1, PRSS33, CTRL, PLAT, PRSS58, ADAM29, PSEN2, CTSH, KEL, ZMPSTE24, CPA1, ERAP2, UBD, COLEC10, PHEX, PRSS48, KLK12, ADAM20, CTSG, NPEPPS, LACTB, ADAM22,
ADAM8, CASP2, ADAM21, MMP28, UFSP2, FAM111A, CTSW, ADAM32, ADAM30, CTSZ, PRSS38, MMP26, METAP2, CLN3, COLEC11, CTRC, CASP6, ENPEP, NPEPL1, CPA6, NEDD8, TPSD1, CPB1, MMP3, GGT1,
PROC, LAP3, ACAN, TLL2, OGT, CAPN2, TINAGL1, CAPN11, PRTN3, SVBP, TMPRSS5, MMP14, SDE2, LONP1, ECEL1, MMEL1, PRSS3, ADAMTS19, CPNE1, TRHDE, VASH2, TMPRSS11D

Link: http://amigo.geneontology.org/amigo/term/GO:0006508
